microRNA set: negative stranded viral RNA replication (GO:0039689)
Species: Mus musculus
Database: miEAA, GO Annotations indirect mature

microRNAs (10):
- mmu-miR-149-5p
- mmu-miR-20a-5p
- mmu-miR-223-3p
- mmu-miR-26a-5p
- mmu-miR-3059-5p
- mmu-miR-3105-5p
- mmu-miR-335-3p
- mmu-miR-342-3p
- mmu-miR-377-3p
- mmu-miR-425-5p
